# enteric muscle

Organism: Caenorhabditis elegans
Source: Alliance of Genome Resources curated wild-type expression
Further genes annotated only to more specific terms: 538

Muscle cell of the alimentary canal, excluding the pharynx.

Genes expressed here (2):
- lin-23 (F-box domain-containing protein;F-box/WD repeat-containing protein lin-23): (larva Ce, in situ reporter) PMID:15082545; (adult Ce, in situ reporter) PMID:15082545
- rib-1 (Exostosin-1 homolog): (adult Ce, in situ reporter) PMID:28068429

Identifier: WBbt:0008600
Parent terms: is a alimentary muscle
Child terms with annotated genes: anal depressor muscle (449); intestinal muscle (208); anal sphincter muscle (135)
